Phenotype: Recurrent streptococcal infections
Species: Homo sapiens
Database: Human Phenotype Ontology gene annotations
Description: Increased susceptibility to streptococcal infections as manifested by recurrent episodes of streptococcal infections.
Identifier: HP:0020096
Parent terms: is a Recurrent bacterial infections
Child terms with annotated genes: Recurrent streptococcus pneumoniae infections (4)

Genes with this phenotype in their diseases (4):
- IGHG2 (immunoglobulin heavy constant gamma 2 (G2m marker)): Recurrent infections associated with rare immunoglobulin isotypes deficiency (ORPHA:183675, occasional)
- IGKC (immunoglobulin kappa constant): Recurrent infections associated with rare immunoglobulin isotypes deficiency (ORPHA:183675, occasional)
- IRAK4 (interleukin 1 receptor associated kinase 4): immunodeficiency 67 (OMIM:607676, 3/3)
- LYST (lysosomal trafficking regulator): Chédiak-Higashi syndrome (ORPHA:167, frequent)

Further genes annotated to more specific terms (3):
FOXN1, MYD88, CFI
